Disease: Mucolipidosis type IV
Species: Homo sapiens
Database: Orphanet rare diseases and associated genes
Description: A rare lysosomal storage disease characterized clinically by severe global development delay due to neuronal dysmyelination, hypotonia which gradually progresses to spasticity during childhood, speech deficits, progressive visual impairment (due to corneal clouding, retinal degeneration and optic atrophy), achlorhydria, with increased gastrin secretion and iron deficiency anemia, and kidney disease and failure, all in the absence of dysmorphic features.
Identifier: ORPHA:578
Parent terms: is a Mucolipidosis; is a Neurometabolic disease; is a Lysosomal disease with epilepsy; is a Rare syndromic intellectual disability without multiple congenital anomalies/dysmorphic syndrome; is a Syndromic genetic disorder with strabismus; is a Rare disorder with progressive generalized retinal disorder as a major feature; is a Syndromic disorder with strabismus

Associated genes (1):
- MCOLN1 (mucolipin TRP cation channel 1): disease-causing germline mutation(s) (loss of function), PMID:21763169 PMID:21224396
